GO term: histone H4K5 acetyltransferase activity
Species: Gallus gallus
Database: Gene Ontology annotations
Description: Catalysis of the reaction: acetyl-CoA + histone H4 L-lysine (position 5) = CoA + histone H4 N6-acetyl-L-lysine (position 5).
Identifier: GO:0043995
Synonyms: histone acetylase activity (H4-K5 specific); histone acetyltransferase activity (H4-K5 specific); histone lysine N-acetyltransferase activity (H4-K5 specific)
Parent terms: is a histone H4 acetyltransferase activity
Aspect: molecular function
Evidence codes: IEA electronic annotation; ISS sequence or structural similarity

Genes annotated directly (3):
- MEAF6 (MYST/Esa1-associated factor 6): contributes to, ISS
- ING3 (inhibitor of growth family member 3): enables, IEA
- KAT6A (lysine acetyltransferase 6A): enables, IEA

Genes annotated directly: contributes to, IEA (6):
- BRPF1 (bromodomain and PHD finger containing 1)
- A0A8V0X885
- BRD1 (bromodomain containing 1)
- JADE1 (jade family PHD finger 1)
- BRPF3 (bromodomain and PHD finger containing 3)
- ING4 (inhibitor of growth family member 4)
